Cogwheel rigidity
Homo sapiens, Human Phenotype Ontology gene annotations

A type of rigidity in which a muscle responds with cogwheellike jerks to the use of constant force in bending the limb (i.e., it gives way in little, repeated jerks when the muscle is passively stretched).

Identifier: HP:0002396
Parent terms: is a Rigidity

Genes with this phenotype in their diseases (35):
- ADAR (adenosine deaminase RNA specific): Familial infantile bilateral striatal necrosis (ORPHA:225154, occasional)
- GCH1 (GTP cyclohydrolase 1): dystonia 5 (OMIM:128230, 1/4)
- RAB39B (RAB39B, member RAS oncogene family): Early-onset parkinsonism-intellectual disability syndrome (ORPHA:2379, very frequent); early-onset parkinsonism-intellectual disability syndrome (OMIM:311510)
- TK2 (thymidine kinase 2): Autosomal recessive progressive external ophthalmoplegia (ORPHA:254886, occasional)
- FRRS1L (ferric chelate reductase 1 like): developmental and epileptic encephalopathy, 37 (OMIM:616981, 1/8)
- CP (ceruloplasmin): aceruloplasminemia (OMIM:604290)
- SCN2A (sodium voltage-gated channel alpha subunit 2): Dravet syndrome (ORPHA:33069, frequent)
- TOP3A (DNA topoisomerase III alpha): Autosomal recessive progressive external ophthalmoplegia (ORPHA:254886, occasional)
- GABRA1 (gamma-aminobutyric acid type A receptor subunit alpha1): Dravet syndrome (ORPHA:33069, frequent)
- RRM2B (ribonucleotide reductase regulatory TP53 inducible subunit M2B): Autosomal dominant progressive external ophthalmoplegia (ORPHA:254892, occasional)
- SLC25A4 (solute carrier family 25 member 4): Autosomal dominant progressive external ophthalmoplegia (ORPHA:254892, occasional)
- SLC19A3 (solute carrier family 19 member 3): biotin-responsive basal ganglia disease (OMIM:607483, 9/10)
- SCN1B (sodium voltage-gated channel beta subunit 1): Dravet syndrome (ORPHA:33069, frequent)
- POLG2 (DNA polymerase gamma 2, accessory subunit): Autosomal dominant progressive external ophthalmoplegia (ORPHA:254892, occasional)
- DAB1 (DAB adaptor protein 1): Spinocerebellar ataxia type 37 (ORPHA:363710, very frequent)
- PRKN (parkin RBR E3 ubiquitin protein ligase): autosomal recessive juvenile Parkinson disease 2 (OMIM:600116, 1/3)
- SCN9A (sodium voltage-gated channel alpha subunit 9): Dravet syndrome (ORPHA:33069, frequent)
- LRRC7 (leucine rich repeat containing 7): autosomal dominant intellectual developmental disorder 77 (OMIM:621415, 1/1)
- PCDH19 (protocadherin 19): Dravet syndrome (ORPHA:33069, frequent)
- MME (membrane metalloendopeptidase): Spinocerebellar ataxia type 43 (ORPHA:497764, frequent)
- RRM1 (ribonucleotide reductase catalytic subunit M1): Autosomal recessive progressive external ophthalmoplegia (ORPHA:254886, occasional)
- KCNA4 (potassium voltage-gated channel subfamily A member 4): microcephaly, cataracts, impaired intellectual development, and dystonia with abnormal striatum (OMIM:618284, 4/4)
- SCN1A (sodium voltage-gated channel alpha subunit 1): Dravet syndrome (ORPHA:33069, frequent)
- NUP54 (nucleoporin 54): Familial infantile bilateral striatal necrosis (ORPHA:225154, occasional)
- POLG (DNA polymerase gamma, catalytic subunit): Autosomal dominant progressive external ophthalmoplegia (ORPHA:254892, occasional); Autosomal recessive progressive external ophthalmoplegia (ORPHA:254886, occasional)
- TWNK (twinkle mtDNA helicase): Autosomal dominant progressive external ophthalmoplegia (ORPHA:254892, occasional)
- GABRG2 (gamma-aminobutyric acid type A receptor subunit gamma2): Dravet syndrome (ORPHA:33069, frequent)
- ATP6AP2 (ATPase H+ transporting accessory protein 2): X-linked parkinsonism-spasticity syndrome (OMIM:300911, 5/5); X-linked parkinsonism-spasticity syndrome (ORPHA:363654, very frequent)
- NUP62 (nucleoporin 62): Familial infantile bilateral striatal necrosis (ORPHA:225154, occasional)
- KCNN2 (potassium calcium-activated channel subfamily N member 2): neurodevelopmental disorder with or without variable movement or behavioral abnormalities (OMIM:619725, 1/10)
- KCND3 (potassium voltage-gated channel subfamily D member 3): Spinocerebellar ataxia type 19/22 (ORPHA:98772, occasional); spinocerebellar ataxia type 19/22 (OMIM:607346, occasional)
- MT-ATP6 (mitochondrially encoded ATP synthase 6): Familial infantile bilateral striatal necrosis (ORPHA:225154, occasional)
- PTRHD1 (peptidyl-tRNA hydrolase domain containing 1): neurodevelopmental disorder with early-onset parkinsonism and behavioral abnormalities (OMIM:620747, 3/3)
- SLC6A3 (solute carrier family 6 member 3): classic dopamine transporter deficiency syndrome (OMIM:613135, 4/11)
- TMEM240 (transmembrane protein 240): spinocerebellar ataxia type 21 (OMIM:607454)
